P-type potassium transmembrane transporter activity
Escherichia coli K-12, Gene Ontology annotations

Enables the transfer of a solute or solutes from one side of a membrane to the other according to the reaction: ATP + H2O + K+(out) = ADP + phosphate + K+(in).

Identifier: GO:0008556
Synonyms: ATP-dependent potassium transmembrane transporter activity; K+-transporting ATPase activity; potassium transmembrane transporter activity, phosphorylative mechanism; potassium transporting ATPase activity; potassium-transporting ATPase activity; potassium-uptake-ATPase activity
Parent terms: is a potassium ion transmembrane transporter activity; is a P-type ion transporter activity; is a ATPase-coupled monoatomic cation transmembrane transporter activity
Aspect: molecular function
Evidence codes: EXP inferred from experiment; IBA biological aspect of ancestor; IDA direct assay; IEA electronic annotation; IMP mutant phenotype

Genes annotated directly (4):
- kdpA (K(+) transporting P-type ATPase subunit KdpA): enables, IDA PMID:8499455; IDA PMID:9789555; IEA; IBA
- kdpB (K(+) transporting P-type ATPase subunit KdpB): enables, IMP PMID:17994765; EXP PMID:2849541; EXP PMID:34272288; IDA PMID:8499455; 3 more
- kdpC (K(+) transporting P-type ATPase subunit KdpC): enables, IDA PMID:8499455; IDA PMID:9789555; IEA; IBA
- kdpF (K(+) transporting P-type ATPase subunit KdpF): enables, IDA PMID:9789555; IEA

Complexes and other annotated entities (1):
- KdpFABC potassium import complex: enables, IDA PMID:28636601
